Phenotype: axis
Species: Danio rerio
Database: ZFIN single-gene phenotypes, by affected structure or process
Description: Organism subdivision running along the rostral-caudal axis of the early embryo.
Identifier: ZFA:0000092
Synonyms: midline
Parent terms: is a organism subdivision
Aspect: zebrafish anatomy

Genes whose perturbation gives this phenotype (117):
- nup62l (nucleoporin 62 like): (distended) AB + MO2-nup62l ZDB-PUB-150122-7
- mybpc1 (myosin binding protein C1): (curved ventral) WT + MO1-mybpc1 ZDB-PUB-130805-21; (curved ventral) WT + MO2-mybpc1 ZDB-PUB-130805-21
- tcf7l1a (transcription factor 7 like 1a): (distended) ml1Tg/ml1Tg + MO1-tcf7l1a ZDB-PUB-191202-3
- lm1-422: (increased curvature) lm1-422<stl309/stl309> ZDB-PUB-201209-13
- adamts9 (ADAM metallopeptidase with thrombospondin type 1 motif, 9): (increased curvature) adamts9<stl316/stl316> ZDB-PUB-201209-13; (increased curvature) adamts9<stl336/stl336> ZDB-PUB-201209-13; (increased curvature) adamts9<stl316/+>; adamts9<stl756/+> ZDB-PUB-201209-13; 1 more
- cygb1 (cytoglobin 1): (bent) RW + MO1-cygb1 ZDB-PUB-201229-21; (bent) cygb1<sud20/sud20> (RW) ZDB-PUB-201229-21
- lm2-383: (increased curvature) lm2-383<stl311/stl311> ZDB-PUB-201209-13
- lm2-387: (increased curvature) lm2-387<stl312/stl312> ZDB-PUB-201209-13
- kai: (increased curvature) kai<stl299/stl299> ZDB-PUB-201209-13; (increased curvature) kai<stl298/stl298> ZDB-PUB-201209-13
- bhu: (increased curvature) bhu<stl97/stl97> ZDB-PUB-201209-13
- falkor: (increased curvature) falkor<stl301/stl301> ZDB-PUB-201209-13
- wnt8a (wingless-type MMTV integration site family, member 8a): (decreased length) AB + MO3-wnt8a + MO4-wnt8a + MO5-wnt8a + MO6-wnt8a ZDB-PUB-051012-21; (mislocalised posteriorly) AB + MO3-wnt8a + MO4-wnt8a + MO5-wnt8a + MO6-wnt8a ZDB-PUB-051012-21
- ppp1r12a (protein phosphatase 1, regulatory subunit 12A): (decreased length) WIK/AB + MO3-ppp1r12a ZDB-PUB-090616-51
- lm2-307: (increased curvature) lm2-307<stl324/stl324> ZDB-PUB-201209-13
- rhoab (ras homolog gene family, member Ab): (decreased length) WT + MO1-rhoab ZDB-PUB-050718-9; (decreased length) WT + MO2-rhoab ZDB-PUB-050718-9
- cdk1 (cyclin dependent kinase 1): (curved dorsal) cdk1<tju1/tju1> (TU) ZDB-PUB-190110-6
- dwa: (decreased length) dwa<stl202/+> ZDB-PUB-201209-13
- pdcd2 (programmed cell death 2): (decreased length) WT + MO2-pdcd2 ZDB-PUB-120718-38
- lm2-439: (increased curvature) lm2-439<stl313/stl313> ZDB-PUB-201209-13
- leg1.1 (liver-enriched gene 1, tandem duplicate 1): (decreased length) leg1.1<zju6/zju6> ZDB-PUB-160224-7
- drc2 (dynein regulatory complex subunit 2): (curved) AB/TU + MO1-drc2 ZDB-PUB-131108-21
- tubgcp3 (tubulin gamma complex component 3): (decreased length) tubgcp3<zf3126/zf3126> ZDB-PUB-190611-5
- ddf: (curved) ddf<tj6/tj6> ZDB-PUB-970210-21; (curved) ddf<ta50/ta50> ZDB-PUB-970210-21; (curved) ddf<tc289/tc289> ZDB-PUB-970210-21; 1 more
- cyp11a1.1 (cytochrome P450 family 11 subfamily A member 1, tandem duplicate 1): (decreased length) WT + MO1-cyp11a1.1 ZDB-PUB-051219-6; (decreased length) WT + MO1-cyp11a1.1 ZDB-PUB-060130-8
- mmp14a (matrix metallopeptidase 14a (membrane-inserted)): (decreased length) WT + MO4-mmp14a ZDB-PUB-080422-11
- smok: (increased curvature) smok<stl98/stl98> ZDB-PUB-201209-13
- lm-432: (increased curvature) lm-432<stl329/stl329> ZDB-PUB-201209-13
- sox17 (SRY-box transcription factor 17): (decreased length) WT + MO2-sox17 ZDB-PUB-101011-54
- gim: (decreased length) gim<stl24/+> ZDB-PUB-201209-13
- gpc4 (glypican 4): (increased width) gpc4<m119/m119> ZDB-PUB-080422-11; (decreased length) gpc4<m119/m119> ZDB-PUB-080422-11; (decreased length) gpc4<m119/m119> (AB) ZDB-PUB-970210-6; 1 more
- dur: (decreased length) dur<stl203/+> ZDB-PUB-201209-13
- cby1 (chibby 1, beta catenin antagonist): (decreased length) cby1<zf3473/zf3473>; li1Tg (AB/TL) ZDB-PUB-201120-5; (curved ventral) cby1<zf3473/zf3473>; li1Tg (AB/TL) ZDB-PUB-201120-5
- lft1 (lefty1): (increased distribution) lft1<a145/a145> ZDB-PUB-171208-5; (increased amount) lft1<a145/a145> ZDB-PUB-171208-5; (spatial pattern) lft1<a145/a145> ZDB-PUB-171208-5
- cdt1 (chromatin licensing and DNA replication factor 1): (increased length) AB + MO2-cdt1 ZDB-PUB-090330-4
- gmnn (geminin DNA replication inhibitor): (decreased length) AB + MO2-gmnn ZDB-PUB-090330-4
- lm1-116: (increased curvature) lm1-116<stl113/stl113> ZDB-PUB-201209-13
- cfap161 (cilia and flagella associated protein 161): (curved) AB/TU + MO1-cfap161 ZDB-PUB-131108-21
- ran (RAN, member RAS oncogene family): (curved ventral) ran<tju4/tju4> (TU) ZDB-PUB-190110-6
- bbs1 (Bardet-Biedl syndrome 1): (shortened) WT + MO2-bbs1 ZDB-PUB-131025-1; (curved) bbs1<ka742/ka742> (AB) ZDB-PUB-220315-8; (kinked) bbs1<ka742/ka742> (AB) ZDB-PUB-220315-8
- afp4 (antifreeze protein type IV): (increased length) WT + MO3-afp4 ZDB-PUB-140712-4; (increased length) WT + MO2-afp4 + MO3-afp4 ZDB-PUB-140712-4
- ids (iduronate 2-sulfatase): (curved dorsal) ids<ia200/ia200> ZDB-PUB-190223-15; (kinked) ids<ia200/ia200> ZDB-PUB-190223-15
- def6a (DEF6 guanine nucleotide exchange factor a): (decreased length) WT + MO2-def6a ZDB-PUB-111115-2; (decreased length) WT + MO1-def6a ZDB-PUB-111115-2
- abcc6a (ATP binding cassette subfamily C member 6a): (curved) abcc6a<zf3475/zf3475> (AB) ZDB-PUB-210103-1; (kinked) abcc6a<zf3475/zf3475> (AB) ZDB-PUB-210103-1
- tcap (titin-cap (telethonin)): (curved ventral) AB + MO4-tcap ZDB-PUB-220405-19
- lm2-591: (increased curvature) lm2-591<stl315/stl315> ZDB-PUB-201209-13
- bmp2b (bone morphogenetic protein 2b): (increased length) bmp2b<tc300a/tc300a> (TU) ZDB-PUB-051012-21; (thickness) bmp2b<ta72a/ta72a> (TU) ZDB-PUB-970210-7
- sox19b (SRY-box transcription factor 19b): (decreased length) WT + MO6-sox19b ZDB-PUB-191218-2; (decreased length) WT + MO7-sox19b ZDB-PUB-191218-2
- marcksl1a (MARCKS-like 1a): (curved ventral) WT + MO1-marcksl1a ZDB-PUB-160825-7; (curved) WT + MO1-marcksl1a ZDB-PUB-160825-7
- sec14l8 (SEC14-like lipid binding 8): (increased width) sec14l8<tsu16/+>; s843Tg; sd2Tg ZDB-PUB-170504-14; (decreased length) sec14l8<tsu16/+>; s843Tg; sd2Tg ZDB-PUB-170504-14
- dhfr (dihydrofolate reductase): (anterior region decreased thickness) WT + MO1-dhfr + MO3-dhfr ZDB-PUB-111129-31
- ndr1 (nodal-related 1): (malformed) ndr1<sg7/sg7> ZDB-PUB-130710-114; (malformed) ndr1<sg32/sg32> ZDB-PUB-130710-114; (malformed) ndr1<cz35/+>; ndr1<sg32/+> ZDB-PUB-130710-114; 7 more
- pcdh18a (protocadherin 18a): (decreased length) WT + MO1-pcdh18a ZDB-PUB-080515-2
- diaph2 (diaphanous related formin 2): (decreased length) WT + MO2-diaph2 ZDB-PUB-081028-11; (decreased length) WT + MO1-diaph2 ZDB-PUB-081028-11
- desi2 (desumoylating isopeptidase 2): (increased width) TU + MO1-desi2 ZDB-PUB-080616-12; (decreased length) TU + MO1-desi2 ZDB-PUB-080616-12
- crim1 (cysteine rich transmembrane BMP regulator 1 (chordin-like)): (decreased length) crim1<s4007/s4007> (EKW) ZDB-PUB-250322-1
- pacsin1b (protein kinase C and casein kinase substrate in neurons 1b): (decreased length) AB + MO3-pacsin1b ZDB-PUB-121206-35; (decreased length) AB + MO2-pacsin1b ZDB-PUB-121206-35
- cfap298 (cilia and flagella associated protein 298): (curved) AB/TU + MO1-cfap298 ZDB-PUB-131108-21
- akt2 (AKT serine/threonine kinase 2): (decreased length) akt2<ihb504/ihb504> ZDB-PUB-170131-5
- psmd2 (proteasome 26S subunit ubiquitin receptor, non-ATPase 2): (curved ventral) psmd2<tju3/tju3> (TU) ZDB-PUB-190110-6
- puff: (increased curvature) puff<stl206/stl206> ZDB-PUB-201209-13
- tdgf1 (teratocarcinoma-derived growth factor 1): (decreased length) tdgf1<tz257/tz257> ZDB-PUB-970210-12; (decreased length) tdgf1<m134/m134> (AB) ZDB-PUB-970210-6
- marcksl1b (MARCKS-like 1b): (curved) WT + MO2-marcksl1b ZDB-PUB-160825-7; (curved ventral) WT + MO2-marcksl1b ZDB-PUB-160825-7
- 3m76: (increased curvature) 3m76<stl94/stl94> ZDB-PUB-201209-13
- imoo: (increased curvature) imoo<stl320/stl320> ZDB-PUB-201209-13
- lzts2a (leucine zipper, putative tumor suppressor 2a): (anterior-posterior axis elongated) WT + MO1-lzts2a ZDB-PUB-111117-24; (anterior-posterior axis shortened) WT + MO1-lzts2a ZDB-PUB-111117-24
- lev: (increased curvature) lev<stl133/stl133> ZDB-PUB-201209-13
- cspg4 (chondroitin sulfate proteoglycan 4): (split) AB + MO1-cspg4 + MO2-cspg4 ZDB-PUB-200403-244
- ift54 (intraflagellar transport 54): (decreased length) WT + MO2-traf3ip1 ZDB-PUB-080331-10
- rap1b (RAP1B, member of RAS oncogene family): (increased width) WT + MO1-rap1b ZDB-PUB-070310-7
- setdb2 (SET domain bifurcated histone lysine methyltransferase 2): (decreased length) WT + MO2-setdb2 ZDB-PUB-110128-11; (increased width) WT + MO2-setdb2 ZDB-PUB-110128-11
- sspo (SCO-spondin): (increased curvature) sspo<stl300/stl300> ZDB-PUB-201209-13; (increased curvature) sspo<stl297/stl297> ZDB-PUB-201209-13
- wnt11f2 (wnt 11, family member 2): (decreased length) TU + MO2-wnt11f2 ZDB-PUB-080616-12; (decreased length) wnt11f2<tz216/tz216> ZDB-PUB-970210-16; (decreased length) WT + MO1-wnt11f2 ZDB-PUB-050718-9; 4 more
- ovol1a (ovo-like zinc finger 1a): (melanoblast mislocalised medially) WT + MO2-ovol1a ZDB-PUB-100518-8; (xanthoblast mislocalised medially) WT + MO2-ovol1a ZDB-PUB-100518-8
- mmp14b (matrix metallopeptidase 14b (membrane-inserted)): (decreased length) WT + MO2-mmp14b ZDB-PUB-080422-11
- pmaip1 (phorbol-12-myristate-13-acetate-induced protein 1): (shortened) WT + MO2-pmaip1 + MO3-pmaip1 ZDB-PUB-140513-391
- zbtb7b (zinc finger and BTB domain containing 7B): (decreased length) AB/TU + MO1-zbtb7b ZDB-PUB-210519-7; (bifurcated) AB/TU + CRISPR1-zbtb7b + CRISPR2-zbtb7b ZDB-PUB-210519-7; (decreased length) AB/TU + CRISPR1-zbtb7b + CRISPR2-zbtb7b ZDB-PUB-210519-7
- lm1-584: (increased curvature) lm1-584<stl310/stl310> ZDB-PUB-201209-13
- scrib (scribble planar cell polarity protein): (decreased length) scrib<rw468/rw468> ZDB-PUB-050419-6; (decreased length) WT + MO1-scrib ZDB-PUB-050419-6
- arl13b (ARF like GTPase 13B): (decreased length) WT + MO1-arl13b ZDB-PUB-091120-47
- vangl2 (VANGL planar cell polarity protein 2): (decreased length) vangl2<tk50f/tk50f> ZDB-PUB-970210-12; (decreased length) vangl2<tc240/tc240> ZDB-PUB-970210-12; (decreased length) vangl2<m209/m209> (AB) ZDB-PUB-970210-6
- yob: (decreased length) yob<ty44d/ty44d> ZDB-PUB-970210-33; (increased width) yob<ty44d/ty44d> ZDB-PUB-970210-33
- tats: (increased curvature) tats<stl306/stl306> ZDB-PUB-201209-13; (increased curvature) tats<stl101/stl101> ZDB-PUB-201209-13; (increased curvature) tats<stl307/stl307> ZDB-PUB-201209-13; 1 more
- ryk (receptor like tyrosine kinase): (spatial pattern) ryk<nce4g/nce4g> ZDB-PUB-220211-8
- tjp1a (tight junction protein 1a): (curved) WT + MO1-tjp1a + MO2-tjp1a ZDB-PUB-190608-5
- bbs4 (Bardet-Biedl syndrome 4): (decreased length) WT + MO1-bbs4 ZDB-PUB-080331-10
- grip2a (glutamate receptor interacting protein 2a): (anterior region duplicated) grip2a<p06ucal> ZDB-PUB-160217-1; (anterior region duplicated) grip2a<t2800> ZDB-PUB-160217-1; (anterior region duplicated) grip2a<p08ajug> ZDB-PUB-160217-1
- ptges (prostaglandin E synthase): (decreased length) WT + MO2-ptges ZDB-PUB-060113-2; (decreased length) WT + MO1-ptges ZDB-PUB-060113-2
- lm2-136: (increased curvature) lm2-136<stl327/stl327> ZDB-PUB-201209-13
- sam: (decreased length) sam<tb233a/tb233a> ZDB-PUB-970210-12
- glis2b (GLIS family zinc finger 2b): (shortened) WT + MO1-glis2b ZDB-PUB-131025-1
- prdm1a (PR domain containing 1a, with ZNF domain): (increased length) WT + MO1-prdm1a ZDB-PUB-050104-8
- slbp (stem-loop histone mRNA binding protein): (curved ventral) slbp<ty77e/ty77e> ZDB-PUB-190130-16
- nrap (nebulin-related anchoring protein): (curved dorsal) AB + MO2-nrap ZDB-PUB-190416-20; (curved dorsal) AB + MO1-nrap ZDB-PUB-190416-20
- cep290 (centrosomal protein 290): (curved) AB/TU + MO1-cep290 ZDB-PUB-210623-4; (curved) AB/TU + MO7-cep290 ZDB-PUB-210623-4; (curved ventral) AB/TU + MO7-cep290 ZDB-PUB-210623-4; 5 more
- popdc1 (popeye domain cAMP effector 1): (decreased length) WT + MO2-popdc1 ZDB-PUB-121010-19; (decreased length) WT + MO1-popdc1 ZDB-PUB-121010-19; (increased length) WT + MO2-popdc1 ZDB-PUB-121010-19; 1 more
- lm1-372: (increased curvature) lm1-372<stl321/stl321> ZDB-PUB-201209-13
- eif2b5 (eukaryotic translation initiation factor 2B subunit epsilon): (radial glial cell proliferative) eif2b5<zc103/zc103> ZDB-PUB-201212-20; (radial glial cell proliferative) eif2b5<zc102/zc102> ZDB-PUB-201212-20; (microglial cell proliferative) eif2b5<zc102/zc102> ZDB-PUB-201212-20; 2 more
- wnt5b (wingless-type MMTV integration site family, member 5b): (decreased length) wnt5b<te1c/te1c> ZDB-PUB-970210-12; (decreased length) WT + MO1-wnt5b ZDB-PUB-050718-9; (decreased length) wnt5b<ta98/ta98> ZDB-PUB-970210-12; 5 more
- lm1-421: (increased curvature) lm1-421<stl308/stl308> ZDB-PUB-201209-13
- 4m99: (increased curvature) 4m99<stl205/stl205> ZDB-PUB-201209-13
- lm1-411: (increased curvature) lm1-411<stl207/stl207> ZDB-PUB-201209-13
- tbp (TATA box binding protein): (decreased length) WT + MO1-tbp ZDB-PUB-071210-9
- gon4lb (gon-4 like b): (decreased length) gon4lb<vu66/vu66> ZDB-PUB-180405-9
- lm2-474: (increased curvature) lm2-474<stl204/stl204> ZDB-PUB-201209-13
- cryabb (crystallin, alpha B, b): (shortened) WT + MO2-cryabb ZDB-PUB-150708-6; (curved) WT + MO2-cryabb ZDB-PUB-150708-6
- kif6 (kinesin family member 6): (increased curvature) kif6<stl95/stl95> ZDB-PUB-201209-13; (increased curvature) kif6<ut20/ut20> ZDB-PUB-201209-13
- pigp (phosphatidylinositol glycan anchor biosynthesis, class P): (shortened) WT + MO2-pigp ZDB-PUB-150114-1; (shortened) WT + MO1-pigp ZDB-PUB-150114-1; (shortened) WT + MO3-pigp ZDB-PUB-150114-1
- cdh2 (cadherin 2, type 1, N-cadherin (neuronal)): (condensed) cdh2<tb8/tb8> ZDB-PUB-970210-12
- ctnnd2b (catenin delta 2b): (shortened) WT + Mo3-ctnnd2b ZDB-PUB-150326-2
- cobl (cordon-bleu WH2 repeat protein): (decreased length) AB + MO3-cobl ZDB-PUB-121206-35; (decreased length) AB + MO4-cobl ZDB-PUB-121206-35
- hwa (huluwa): (increased thickness) hwa<tsu01sm> ZDB-PUB-181127-52
- itpr1b (inositol 1,4,5-trisphosphate receptor, type 1b): (bent) WT + MO3-itpr1b ZDB-PUB-210323-7; (bent) WT + MO4-itpr1b ZDB-PUB-210323-7
- lm1-343: (increased curvature) lm1-343<stl328/stl328> ZDB-PUB-201209-13
- ptger4a (prostaglandin E receptor 4 (subtype EP4) a): (decreased length) WT + MO2-ptger4a ZDB-PUB-060113-2
- nova2 (NOVA alternative splicing regulator 2): (decreased length) nova2<uq14bh/uq14bh> ZDB-PUB-190425-6
- elv: (increased curvature) elv<stl326/stl326> ZDB-PUB-201209-13; (increased curvature) elv<stl314/stl314> ZDB-PUB-201209-13
- kif11 (kinesin family member 11): (increased curvature) s843Tg + MO1-kif11 ZDB-PUB-140210-15
